# Chd4 (chromodomain helicase DNA binding protein 4)

Organism: Mus musculus
Source: TFLink, small-scale evidence

Targets (4):
- Cd4 (CD4 antigen): inferred by curator [TRRUST]; PMID 29087512, 17980631
- Id2 (inhibitor of DNA binding 2): chromatin immunoprecipitation assay, inferred by curator [GTRD, TRRUST]; PMID 29087512, 27924024, 22302795
- Jun (Jun proto-oncogene, AP-1 transcription factor subunit): chromatin immunoprecipitation assay, inferred by curator [GTRD, TRRUST]; PMID 29087512, 27924024, 22302795
- Ngfr (nerve growth factor receptor (TNFR superfamily, member 16)): inferred by curator [TRRUST]; PMID 29087512, 22302795
